Gene list: Lovastatin
Species: Homo sapiens
Database: Enrichr library MAGMA Drugs and Diseases
Set type: genes mapped to variants associated with a trait
Resource: https://github.com/nybell/drugsets/tree/main/DATA/GENESETS

Genes (45):
ABCB1 ABCC2 AKT1 APOA5 APOB CD14 CDK2 CETP CYP1A2 CYP2C19 CYP2C8 CYP2C9 CYP2D6 CYP3A4 CYP3A5 CYP4F2 EHMT2 FDFT1 HDAC2 HMGCR IDH1 ITGAL LDLR LEP LIPA
LPL NR1I2 NT5E PIK3CB PIK3CG PRL PXN RORC SLCO1B1 SLCO1B3 SLCO2B1 SMN1 SMN2 SOAT1 TFPI THBS1 UGT1A1 UGT1A3 UGT2B7 VDR
